Porcine transmissible gastroenteritis coronavirus strain Purdue: curated Gene Ontology annotations
Source: UniProt-GOA
Evidence codes: IDA direct assay; IPI physical interaction; ISS sequence or structural similarity

methyltransferase cap1 activity (molecular function, GO:0004483)
- rep (Replicase polyprotein 1ab): enables, ISS

protein binding (molecular function, GO:0005515)
- M (Membrane protein): enables, IPI with UniProtKB:A6M930 (occurs in cytoplasm) PMID:30583231
- rep: enables, IPI with UniProtKB:P0C6Y5-PRO_0000037393 PMID:33024972; enables, IPI with UniProtKB:P0C6Y5-PRO_0000037392 PMID:33024972

host cell Golgi apparatus (cellular component, GO:0044177)
- N (Nucleoprotein): located in, ISS

host cell cytoplasm (cellular component, GO:0030430)
- N: located in, IDA PMID:1645905
- M: located in, IDA PMID:1645905

host cell endoplasmic reticulum-Golgi intermediate compartment (cellular component, GO:0044172)
- N: located in, ISS
